Organism: Homo sapiens
Source: miEAA, NPInter precursor

microRNAs (2):
- hsa-mir-1260b
- hsa-mir-30c-1

microRNA set: HNRNPK
